microRNA set: SNAI1
Species: Homo sapiens
Database: miEAA, TransmiR Transcription factors precursor

microRNAs (12):
- hsa-mir-128-2
- hsa-mir-141
- hsa-mir-200a
- hsa-mir-200b
- hsa-mir-200c
- hsa-mir-203a
- hsa-mir-34a
- hsa-mir-34b
- hsa-mir-34c
- hsa-mir-375
- hsa-mir-429
- hsa-mir-493
